# Regulation of G2/M Transition of Mitotic Cell Cycle (GO:0010389)

Organism: Homo sapiens
Source: Enrichr library GO Biological Process 2026
Set type: genes annotated to a Gene Ontology biological process
Resource: http://www.geneontology.org/

Genes (39):
- AURKA (aurora kinase A)
- AVEN (apoptosis and caspase activation inhibitor)
- BRD4 (bromodomain containing 4)
- CCNB1 (cyclin B1)
- CCND1 (cyclin D1)
- CDC25A (cell division cycle 25A)
- CDC25B (cell division cycle 25B)
- CDC25C (cell division cycle 25C)
- CDC7 (cell division cycle 7)
- CDK1 (cyclin dependent kinase 1)
- CDK4 (cyclin dependent kinase 4)
- CDKN1A (cyclin dependent kinase inhibitor 1A)
- CENPF (centromere protein F)
- DBF4B (DBF4B-CDC7 kinase regulatory subunit)
- DTL (denticleless E3 ubiquitin protein ligase adapter)
- FBXO5 (F-box protein 5)
- FHL1 (four and a half LIM domains 1)
- GPR132 (G protein-coupled receptor 132)
- GTPBP4 (GTP binding protein 4)
- HEXIM2 (HEXIM P-TEFb complex subunit 2)
- KCNH5 (potassium voltage-gated channel subfamily H member 5)
- KIF14 (kinesin family member 14)
- MARK3 (microtubule affinity regulating kinase 3)
- PDIK1L (PDLIM1 interacting kinase 1 like)
- PHOX2B (paired like homeobox 2B)
- PIM1 (Pim-1 proto-oncogene, serine/threonine kinase)
- PINX1 (PIN2 (TERF1) interacting telomerase inhibitor 1)
- PKMYT1 (protein kinase, membrane associated tyrosine/threonine 1)
- RAB11A (RAB11A, member RAS oncogene family)
- RAD51B (RAD51 paralog B)
- RAD51C (RAD51 paralog C)
- RCC2 (regulator of chromosome condensation 2)
- RFPL1 (ret finger protein like 1)
- RRM1 (ribonucleotide reductase catalytic subunit M1)
- RRM2B (ribonucleotide reductase regulatory TP53 inducible subunit M2B)
- STK35 (serine/threonine kinase 35)
- STOX1 (storkhead box 1)
- VPS4B (vacuolar protein sorting 4 homolog B)
- WEE1 (WEE1 G2 checkpoint kinase)
